thymus primordium
Danio rerio, Alliance of Genome Resources curated wild-type expression

A small outgrowth of the pharyngeal epithelium that is the site of lymphocyte cell production.

Identifier: ZFA:0001077
Synonyms: thymic rudiment
Parent terms: is a anatomical entity; is a epithelium; part of immune system
Aspect: zebrafish anatomy

Genes expressed here (8):
- rag1 (recombination activating 1): (Pharyngula:Prim-25, RNA in situ) PMID:19332767; (Larval:Protruding-mouth, RNA in situ) PMID:15581882; 1 more
- ikzf1 (IKAROS family zinc finger 1 (Ikaros)): (Larval:Protruding-mouth, RNA in situ) PMID:18832682; (Hatching:Long-pec, RNA in situ) PMID:18832682; 1 more
- gja1b (gap junction protein alpha 1b): (Larval:Protruding-mouth, RNA in situ) PMID:15649473
- ccl25b (C-C motif chemokine ligand 25b): (Hatching:Long-pec, RNA in situ) PMID:29353058
- foxn1 (forkhead box N1): (Hatching:Long-pec, RNA in situ) PMID:16396911; (Hatching:Long-pec, RNA in situ) PMID:18832682; 6 more
- ptger4a (prostaglandin E receptor 4 (subtype EP4) a): (Larval:Day 4, RNA in situ) PMID:17579056; (Larval:Day 5, RNA in situ) PMID:17579056; 2 more
- ccl25a (C-C motif chemokine ligand 25a): (Larval:Protruding-mouth, RNA in situ) PMID:22342843; (Larval:Protruding-mouth, RNA in situ) PMID:22842207; 2 more
- rxfp3.2b (relaxin family peptide receptor 3.2b): (Hatching:Long-pec, RNA in situ) PMID:24147554
